dyschromatosis, ichthyosis, deafness, and atopic disease
Xenopus laevis, Alliance of Genome Resources disease annotations

A syndrome characterized by generalized hyperpigmentation with hypopigmented spots, ichthyosis, sensorineural hearing loss, atopic dermatitis, asthma, and allergic rhinitis that has material basis in compound heterozygous mutation in the OSBPL2 gene on chromosome 20q13.

Identifier: DOID:0070723
Synonyms: DIDA
Parent terms: is a autosomal recessive disease; is a syndrome
Evidence codes: IEA electronic annotation

Associated genes (2):
- osbpl2.L (oxysterol binding protein like 2 L homeolog): implicated via orthology, IEA based on OSBPL2 (Hsa)
- osbpl2.S (oxysterol binding protein like 2 S homeolog): implicated via orthology, IEA based on OSBPL2 (Hsa)
